psychomotor behavior
Macaca mulatta, Gene Ontology annotations

The specific behavior of an organism that combines cognitive functions and physical movement. For example, driving a car, throwing a ball, or playing a musical instrument.

Identifier: GO:0036343
Parent terms: is a motor behavior
Aspect: biological process
Evidence codes: IEA electronic annotation

Genes annotated directly (3):
- C11H12orf57 (chromosome 11 C12orf57 homolog): involved in, IEA
- GRP (gastrin releasing peptide): involved in, IEA
- GRPR (gastrin releasing peptide receptor): involved in, IEA
